Organism: Homo sapiens
Source: Enrichr library Reactome 2022
Set type: genes taking part in a curated pathway
Resource: https://reactome.org/download-data

Genes (9):
- APEX1 (apurinic/apyrimidinic endodeoxyribonuclease 1)
- MBD4 (methyl-CpG binding domain 4, DNA glycosylase)
- MPG (N-methylpurine DNA glycosylase)
- MUTYH (mutY DNA glycosylase)
- NTHL1 (nth like DNA glycosylase 1)
- OGG1 (8-oxoguanine DNA glycosylase)
- SMUG1 (single-strand-selective monofunctional uracil-DNA glycosylase 1)
- TDG (thymine DNA glycosylase)
- UNG (uracil DNA glycosylase)

Gene set: Displacement Of DNA Glycosylase By APEX1 R-HSA-110357
